# regulation of mitochondrial depolarization

Organism: Gallus gallus
Source: Gene Ontology annotations
Aspect: biological process
Evidence codes: IEA electronic annotation

Any process that modulates the frequency, rate or extent of the change in the membrane potential of the mitochondria from negative to positive.

Genes annotated directly (1):
- LRRK2 (leucine rich repeat kinase 2): involved in, IEA

Further genes annotated to more specific terms (4):
ALB, MLLT11, MYOC, SRC

Identifier: GO:0051900
Parent terms: is a regulation of membrane depolarization; is a regulation of mitochondrial membrane potential
Regulates: regulates mitochondrial depolarization
Child terms with annotated genes: positive regulation of mitochondrial depolarization (2); negative regulation of mitochondrial depolarization (2)
